Organism: Homo sapiens
Source: PathWhiz, Enrichment Map gene sets

Genes (3):
- EGFR (epidermal growth factor receptor)
- ABCB1 (ATP binding cassette subfamily B member 1)
- ABCG2 (ATP binding cassette subfamily G member 2 (JR blood group))

Pathway: Erlotinib Action Pathway
Identifier: PW000251
